store-operated calcium entry
Caenorhabditis elegans, Gene Ontology annotations

A calcium ion entry mechanism in the plasma membrane activated by the depletion of calcium ion from the internal calcium ion store in the endoplasmic reticulum.

Identifier: GO:0002115
Synonyms: capacitative calcium entry; SOCE; store-operated calcium import
Parent terms: is a calcium ion transport
Aspect: biological process
Evidence codes: IBA biological aspect of ancestor; IEA electronic annotation; IGI genetic interaction; IMP mutant phenotype

Genes annotated directly (2):
- stim-1 (Stromal interaction molecule 1): involved in, IGI with orai-1 PMID:17218360; IBA; IEA
- orai-1 (Protein orai): involved in, IGI with stim-1 PMID:17218360; IMP PMID:17218360; IBA
